Organism: Gallus gallus
Source: Gene Ontology annotations
Aspect: molecular function
Evidence codes: IBA biological aspect of ancestor; IEA electronic annotation

Genes annotated directly (2):
- DPF2 (double PHD fingers 2): enables, IEA
- MSL3 (MSL complex subunit 3): enables, IBA

GO term: histone H4K16ac reader activity
A histone reader that recognizes a histone H4 acetylated at lysine 16.
Identifier: GO:0140046
Parent terms: is a histone H4 reader activity
